Organism: Homo sapiens
Source: Enrichr library HuBMAP ASCTplusB augmented 2022
Set type: marker genes of a cell type
Resource: https://hubmapconsortium.github.io/ccf-asct-reporter/

Genes (103):
- LAMA4 (laminin subunit alpha 4)
- LAMC1 (laminin subunit gamma 1)
- HSPB7 (heat shock protein family B (small) member 7)
- PALLD (palladin, cytoskeletal associated protein)
- RHBDF1 (rhomboid 5 homolog 1)
- EDNRB (endothelin receptor type B)
- CACNA1C (calcium voltage-gated channel subunit alpha1 C)
- AFAP1L1 (actin filament associated protein 1 like 1)
- COL6A1 (collagen type VI alpha 1 chain)
- CALD1 (caldesmon 1)
- PTPN21 (protein tyrosine phosphatase non-receptor type 21)
- HEPH (hephaestin)
- NR2F2 (nuclear receptor subfamily 2 group F member 2)
- MFAP4 (microfibril associated protein 4)
- ANGPTL2 (angiopoietin like 2)
- ADAM33 (ADAM metallopeptidase domain 33)
- RBFOX2 (RNA binding fox-1 homolog 2)
- MRGPRF (MAS related GPR family member F)
- COL1A1 (collagen type I alpha 1 chain)
- FBN1 (fibrillin 1)
- FOXF1 (forkhead box F1)
- KIRREL1 (kirre like nephrin family adhesion molecule 1)
- ARHGEF17 (Rho guanine nucleotide exchange factor 17)
- BGN (biglycan)
- DENND2B (DENN domain containing 2B)
- ITGA8 (integrin subunit alpha 8)
- LAMB1 (laminin subunit beta 1)
- ARHGAP23 (Rho GTPase activating protein 23)
- PRRX1 (paired related homeobox 1)
- TMEM119 (transmembrane protein 119)
- FMOD (fibromodulin)
- ZNF521 (zinc finger protein 521)
- STARD13 (StAR related lipid transfer domain containing 13)
- COL6A3 (collagen type VI alpha 3 chain)
- ENPP2 (ectonucleotide pyrophosphatase/phosphodiesterase 2)
- WLS (Wnt ligand secretion mediator)
- PARVA (parvin alpha)
- PCDHGC3 (protocadherin gamma subfamily C, 3)
- HGF (hepatocyte growth factor)
- FSTL1 (follistatin like 1)
- TBX5 (T-box transcription factor 5)
- JCAD (junctional cadherin 5 associated)
- PODN (podocan)
- LDB2 (LIM domain binding 2)
- DOCK6 (dedicator of cytokinesis 6)
- ADGRL4 (adhesion G protein-coupled receptor L4)
- PAMR1 (peptidase domain containing associated with muscle regeneration 1)
- ZCCHC24 (zinc finger CCHC-type containing 24)
- SYDE1 (synapse defective Rho GTPase activating protein 1)
- POSTN (periostin)
- DDR2 (discoidin domain receptor tyrosine kinase 2)
- PTPRG (protein tyrosine phosphatase receptor type G)
- RUNX1T1 (RUNX1 partner transcriptional co-repressor 1)
- ADAMTS2 (ADAM metallopeptidase with thrombospondin type 1 motif 2)
- MRC2 (mannose receptor C-type 2)
- HSPG2 (heparan sulfate proteoglycan 2)
- TNS2 (tensin 2)
- COL15A1 (collagen type XV alpha 1 chain)
- GPR176 (G protein-coupled receptor 176)
- C1QTNF5 (C1q and TNF related 5)
- COL5A3 (collagen type V alpha 3 chain)
- COL3A1 (collagen type III alpha 1 chain)
- PDGFRB (platelet derived growth factor receptor beta)
- SGIP1 (SH3GL interacting endocytic adaptor 1)
- FAM114A1 (family with sequence similarity 114 member A1)
- SULF1 (sulfatase 1)
- PDGFRA (platelet derived growth factor receptor alpha)
- TSPAN9 (tetraspanin 9)
- CCDC80 (coiled-coil domain containing 80)
- COL16A1 (collagen type XVI alpha 1 chain)
- LMOD1 (leiomodin 1)
- CXCL12 (C-X-C motif chemokine ligand 12)
- GAS1 (growth arrest specific 1)
- CAVIN1 (caveolae associated protein 1)
- COL12A1 (collagen type XII alpha 1 chain)
- PHLDB1 (pleckstrin homology like domain family B member 1)
- LTBP2 (latent transforming growth factor beta binding protein 2)
- EMILIN1 (elastin microfibril interfacer 1)
- ELN (elastin)
- TEK (TEK receptor tyrosine kinase)
- FBLN1 (fibulin 1)
- NFIX (nuclear factor I X)
- DCN (decorin)
- SSC5D (scavenger receptor cysteine rich family member with 5 domains)
- MAGI1 (membrane associated guanylate kinase, WW and PDZ domain containing 1)
- FAM162B (family with sequence similarity 162 member B)
- MXRA8 (matrix remodeling associated 8)
- ADAMTS5 (ADAM metallopeptidase with thrombospondin type 1 motif 5)
- PDZRN3 (PDZ domain containing ring finger 3)
- FIBIN (fin bud initiation factor homolog)
- STC1 (stanniocalcin 1)
- LUM (lumican)
- DKK3 (dickkopf Wnt signaling pathway inhibitor 3)
- COL1A2 (collagen type I alpha 2 chain)
- CD248 (CD248 molecule)
- TBX2 (T-box transcription factor 2)
- PCDH18 (protocadherin 18)
- IRAG1 (inositol 1,4,5-triphosphate receptor associated 1)
- FERMT2 (FERM domain containing kindlin 2)
- AEBP1 (AE binding protein 1)
- THBS2 (thrombospondin 2)
- KANK2 (KN motif and ankyrin repeat domains 2)
- MXRA5 (matrix remodeling associated 5)

Gene set: Myofibroblast cell - Respiratory System
